Acute_lymphoblastic_leukemia_cell
Homo sapiens, Enrichr library Jensen TISSUES

Set type: genes or proteins expressed in a tissue or cell type
Resource: http://tissues.jensenlab.org/

Genes (51):
- IL2 (interleukin 2)
- ESR1 (estrogen receptor 1)
- PARP1 (poly(ADP-ribose) polymerase 1)
- MAP2K7 (mitogen-activated protein kinase kinase 7)
- TYMS (thymidylate synthetase)
- TGFB1 (transforming growth factor beta 1)
- IL7 (interleukin 7)
- MCL1 (MCL1 apoptosis regulator, BCL2 family member)
- CDKN2A (cyclin dependent kinase inhibitor 2A)
- SOX2 (SRY-box transcription factor 2)
- PTEN (phosphatase and tensin homolog)
- KRAS (KRas proto-oncogene, GTPase)
- AKT1 (AKT serine/threonine kinase 1)
- BCL2L1 (BCL2 like 1)
- CASP9 (caspase 9)
- PREB (prolactin regulatory element binding)
- XIAP (X-linked inhibitor of apoptosis)
- IGF1 (insulin like growth factor 1)
- FAS (Fas cell surface death receptor)
- MIR7-3HG (MIR7-3 host gene)
- POU5F1 (POU class 5 homeobox 1)
- CASP3 (caspase 3)
- NOTCH1 (notch receptor 1)
- CCND1 (cyclin D1)
- CDKN1A (cyclin dependent kinase inhibitor 1A)
- CD4 (CD4 molecule)
- CASP8 (caspase 8)
- HRAS (HRas proto-oncogene, GTPase)
- CD44 (CD44 molecule (IN blood group))
- TP53 (tumor protein p53)
- ANXA5 (annexin A5)
- CD34 (CD34 molecule)
- ABL1 (ABL proto-oncogene 1, non-receptor tyrosine kinase)
- CDK4 (cyclin dependent kinase 4)
- CD8A (CD8 subunit alpha)
- BCL2L11 (BCL2 like 11)
- DCK (deoxycytidine kinase)
- MME (membrane metalloendopeptidase)
- SRC (SRC proto-oncogene, non-receptor tyrosine kinase)
- CD19 (CD19 molecule)
- CDH1 (cadherin 1)
- EGFR (epidermal growth factor receptor)
- AFF1 (ALF transcription elongation factor 1)
- TNF (tumor necrosis factor)
- NR3C1 (nuclear receptor subfamily 3 group C member 1)
- CDK2 (cyclin dependent kinase 2)
- IFNA1 (interferon alpha 1)
- MTOR (mechanistic target of rapamycin kinase)
- NANOG (Nanog homeobox)
- ERBB2 (erb-b2 receptor tyrosine kinase 2)
- CD7 (CD7 molecule)
